Set: plcg2
Organism: Homo sapiens
Source: Harmonizome dataset GeneRIF Biological Term Annotations
Set type: biological term
Association: gene-biological term associations from literature-supported statements describing functions of genes
Measurement: association by literature curation
phospholipase C, gamma 2 (phosphatidylinositol-specific). The protein encoded by this gene is a transmembrane signaling enzyme that catalyzes the conversion of 1-phosphatidyl-1D-myo-inositol 4,5-bisphosphate to 1D-myo-inositol 1,4,5-trisphosphate (IP3) and diacylglycerol (DAG) using calcium as a cofactor. IP3 and DAG are second messenger molecules important for transmitting signals from growth factor receptors and immune system receptors across the cell membrane. Mutations in this gene have been found in autoinflammation, antibody deficiency, and immune dysregulation syndrome and familial cold autoinflammatory syndrome 3. [provided by RefSeq, Mar 2014] (NCBI Entrez Gene Database, 5336)

Genes (2):
PLCG2, BTK
